Transcription factor: TP73 (tumor protein p73)
Species: Homo sapiens
Database: ChEA3 tissue library, skin
Content: genes co-expressed with the factor in samples of this tissue

Co-expressed genes (300):
POU4F3, SCGN, RP11-93O17.1, KRT20, GM2AP1, GPR6, REXO1L8P, AKAIN1, AF228730.13, IGLCOR22-2, LHX3, GEMIN8P3, RCC2P5, CD5L, VN1R34P, HPCA, CTD-3187F8.12, INSM1, MTATP6P20, UNCX, USH1C, GRAMD4P1, RP11-478B11.2, RCC2P3, RP11-49P4.7,
TMEM132E, RP11-272P10.3, TRBV25OR9-2, KRTAP10-13P, NSG2, PCP4, CBFA2T3, DUSP5P2, TRBV24OR9-2, NKX2-2, NHLH1, ENTPD8, RXFP3, SPIC, TMEM74, CTD-2012B7.1, UBE2MP1, RPL5P16, SYN2, ATOH1, RP11-667M19.5, CIMIP2C, DNTT, TSNAX-DISC1, USH2A,
RIMBP2, TLX3, SLC6A3, MTND3P10, GCNT1P2, GUSBP8, RP11-147B8.1, RP11-352B15.5, SEZ6L, CRYBA2, NEFL, ESRRG, MYO15A, FOXN4, HEPACAM2, GFI1, C10orf120, KCNH6, XKR7, LACTBL1, CTC-490E21.12, RP5-875O13.7, GRIN3A, YBX2P1, NRXN1,
TSSK1A, CDK5R2, CTC-447K7.1, NEFM, RP11-112J1.3, AVIL, FMO8P, RP4-669B10.6, ACTL6B, NEUROD6, DTX1, ELAVL4, RP11-463C8.4, CPLX1, CICP5, MTCL3, CHGA, MYT1, SPPL2B, RP11-289I10.2, ADAM11, CLEC18C, GRIN1, KCNQ4, TMEM179,
ATP2B2, NLRP9P1, BRD9P2, RP11-546B8.6, GON4L, DCANP1, FBXL16, GOLGA8UP, GADD45G, KAAG1, CASZ1, RP11-514O12.4, RPSAP48, BARHL1, CHRNB2, PRPH, DACH1, CCNL1, SYT13, CACNA1B, KCNC1, PPIAP31, IQSEC3, DCX, ESPN,
ATP2B3, COL9A2, RP11-701H24.9, SLIT1, JAG2, FEM1A, SLC4A1, KIF19, CNR1, RCC2P6, SEZ6, CHCHD2P9, RBFOX1, PITPNM2, OR7E90P, CDH23, GNAO1, ZSWIM5P1, CCER2, CTC-457E21.4, CNTN2, RP11-214K3.5, OR5K2, RP11-38O23.4, RP5-837I24.1,
ECEL1, NPHP4, BUB1B-PAK6, CBFA2T2, RP11-101E5.7, GABRD, FCGR2A, RP11-530N7.2, WNK2, CSH1, PPP3R2, CFAP251, FOXJ1, CPLX2, DISP3, PCSK2, B4GALNT3, NOP56, PAX2, SPATC1, SLC9A3P2, NDUFV3, DIS3L2P1, CBX3P9, RP11-384B12.3,
IGSF9, KMT5AP1, AL021546.6, LMO1, NTMT2, RP11-216M21.8, VDAC1P8, TMEM25, HES6, GFRA2, DMRTB1, WBP1, UBE2QL1, SPMAP2, CADM1, IGSF21, ISLR2, KCNH2, TMEM63C, PLPPR1, RBMX, ACTG1P4, PKDREJ, CNIH2, ACAP3,
CACNA2D2, ASCL1, CCAR1, MLNR, KCNH7, OXA1L, DNAAF3, PFN1P1, GSE1, AC016700.4, LRRC38, CH17-296N19.1, SCNN1A, MYCL, RPL7A, CHRNA3, CELSR2, TPPP, DLL1, ONECUT2, SPTBN2, FOXO6, NCALD, ZNF385A, GPR156,
ADAMTS7P3, CDC42BPG, ADRA2B, TRPM2, CARMIL2, MGAT3, NXPH4, KCNH3, ZNF859P, ANP32CP, SUN1, CELF3, LGMNP1, CXXC4, RP13-122B23.9, H4C8, WNT4, AHDC1, SLITRK1, GNL3, DLK1, WDTC1, SLC35D3, RAPGEFL1, TENM4,
MANEAL, GBX1, ATG4D, CD244, RALGDS, ANKRD26P3, TRIM29, SPG7, BPIFB6, RP11-467L19.11, RXRA, RLIMP2, KCNK13, PFKFB1, COX7C, MTCYBP21, CELSR3, RAP1GAP, LDLRAP1, ANK1, KCNT1, HR, HLA-DRB7, ABCA7, BTN3A2,
RP1-34B20.21, SEMA3E, GLT1D1, ARHGEF16, HYAL6P, TLE3, NOP53, RP11-456J20.1, HEPACAM, IGSF9B, SH3GLB2, ACTR5, TMEM52, DPP9, PPFIA3, ARHGAP33, EMID1, RASD2, CHRM4, VIPR1, GRK2, BEND5, ABLIM2, CC2D1A, SYTL1
